Organism: Mus musculus
Source: miEAA, miRTarBase mature

microRNAs (2):
- mmu-let-7b-5p
- mmu-miR-758-3p

microRNA set: Khsrp
